Organism: Homo sapiens
Source: miEAA, GO Annotations indirect mature (part 1 of 2)

microRNAs (2485):
hsa-miR-3142, hsa-miR-1199-3p, hsa-miR-548g-5p, hsa-miR-548ad-5p, hsa-miR-934, hsa-miR-103a-2-5p, hsa-miR-671-5p, hsa-miR-6828-5p, hsa-miR-1231, hsa-miR-1301-3p, hsa-miR-4255, hsa-miR-7515, hsa-miR-1279, hsa-miR-548e-5p, hsa-miR-744-5p, hsa-miR-204-5p, hsa-miR-6785-5p, hsa-miR-410-3p, hsa-miR-5692c, hsa-miR-632, hsa-miR-208b-3p, hsa-miR-6810-3p, hsa-miR-335-3p, hsa-miR-509-3-5p, hsa-miR-3124-3p,
hsa-miR-4772-3p, hsa-miR-1972, hsa-miR-6072, hsa-miR-570-5p, hsa-miR-1226-3p, hsa-miR-376a-5p, hsa-miR-4787-3p, hsa-miR-4781-5p, hsa-miR-548x-5p, hsa-miR-6797-3p, hsa-miR-4512, hsa-miR-548f-5p, hsa-miR-3178, hsa-miR-23c, hsa-miR-4693-3p, hsa-miR-137-3p, hsa-miR-1185-5p, hsa-miR-1303, hsa-miR-6791-3p, hsa-miR-4488, hsa-miR-627-3p, hsa-miR-5572, hsa-miR-3942-3p, hsa-miR-6872-5p, hsa-miR-34b-3p,
hsa-miR-197-5p, hsa-miR-3934-5p, hsa-miR-3689a-3p, hsa-miR-4690-5p, hsa-miR-301b-3p, hsa-miR-128-1-5p, hsa-miR-7844-5p, hsa-miR-219b-5p, hsa-miR-19a-3p, hsa-miR-3197, hsa-miR-6740-3p, hsa-miR-6722-3p, hsa-miR-516a-3p, hsa-miR-3675-3p, hsa-miR-6866-3p, hsa-miR-4327, hsa-miR-3915, hsa-miR-7154-3p, hsa-miR-4294, hsa-miR-4669, hsa-miR-3180, hsa-miR-6835-3p, hsa-miR-4301, hsa-miR-1184, hsa-miR-4517,
hsa-miR-664b-5p, hsa-miR-1268b, hsa-miR-6503-3p, hsa-miR-579-3p, hsa-miR-4722-3p, hsa-miR-1244, hsa-miR-214-5p, hsa-miR-491-5p, hsa-miR-6731-3p, hsa-miR-378j, hsa-miR-409-5p, hsa-miR-1237-3p, hsa-miR-4789-5p, hsa-miR-6752-5p, hsa-miR-3922-3p, hsa-miR-6832-5p, hsa-miR-154-3p, hsa-miR-4433b-5p, hsa-miR-485-3p, hsa-miR-548am-3p, hsa-miR-6831-3p, hsa-miR-5001-3p, hsa-miR-6070, hsa-miR-3121-5p, hsa-miR-664a-3p,
hsa-miR-373-5p, hsa-miR-5189-5p, hsa-miR-656-5p, hsa-miR-628-3p, hsa-miR-6719-3p, hsa-miR-6850-3p, hsa-miR-29b-3p, hsa-miR-4703-5p, hsa-miR-503-5p, hsa-miR-3651, hsa-miR-6845-3p, hsa-miR-152-3p, hsa-miR-6882-5p, hsa-miR-4758-5p, hsa-miR-6754-3p, hsa-miR-136-3p, hsa-miR-1203, hsa-miR-365a-3p, hsa-miR-7157-3p, hsa-miR-6861-3p, hsa-miR-6856-3p, hsa-miR-4540, hsa-miR-18a-5p, hsa-miR-3692-3p, hsa-miR-7-1-3p,
hsa-miR-590-5p, hsa-miR-6781-3p, hsa-miR-6836-3p, hsa-miR-1468-5p, hsa-miR-4798-5p, hsa-miR-1277-3p, hsa-miR-1298-3p, hsa-miR-377-5p, hsa-miR-7159-3p, hsa-miR-6500-3p, hsa-miR-943, hsa-miR-4328, hsa-miR-2467-5p, hsa-miR-3170, hsa-miR-642a-5p, hsa-miR-4782-5p, hsa-miR-6871-3p, hsa-miR-550a-3p, hsa-miR-4645-5p, hsa-miR-6512-3p, hsa-miR-4649-5p, hsa-miR-6798-3p, hsa-miR-4436b-5p, hsa-miR-345-5p, hsa-miR-8059,
hsa-miR-1275, hsa-miR-3622a-5p, hsa-miR-3159, hsa-miR-139-3p, hsa-miR-653-3p, hsa-miR-4783-5p, hsa-miR-6808-3p, hsa-miR-1915-3p, hsa-miR-4800-3p, hsa-miR-6756-3p, hsa-miR-5197-5p, hsa-miR-6892-5p, hsa-miR-6507-3p, hsa-miR-302d-3p, hsa-miR-503-3p, hsa-miR-5003-3p, hsa-miR-1285-3p, hsa-miR-3150a-5p, hsa-miR-5693, hsa-miR-4797-5p, hsa-miR-409-3p, hsa-miR-4753-3p, hsa-miR-1247-5p, hsa-miR-4500, hsa-miR-552-3p,
hsa-miR-4723-5p, hsa-miR-4537, hsa-miR-518b, hsa-miR-520c-5p, hsa-miR-4999-3p, hsa-miR-203b-5p, hsa-miR-4712-5p, hsa-miR-6786-5p, hsa-let-7a-5p, hsa-miR-6875-3p, hsa-miR-6722-5p, hsa-miR-4446-5p, hsa-miR-181a-2-3p, hsa-miR-149-5p, hsa-miR-6877-5p, hsa-miR-6804-3p, hsa-miR-4472, hsa-miR-203a-5p, hsa-miR-3148, hsa-miR-4766-5p, hsa-miR-6720-3p, hsa-miR-1258, hsa-miR-6511a-5p, hsa-miR-5002-3p, hsa-miR-8084,
hsa-miR-374c-5p, hsa-miR-4678, hsa-miR-8082, hsa-miR-3133, hsa-miR-487b-5p, hsa-miR-181c-3p, hsa-miR-20a-3p, hsa-miR-1234-3p, hsa-miR-3942-5p, hsa-miR-3188, hsa-miR-8066, hsa-miR-1322, hsa-miR-4462, hsa-miR-4697-5p, hsa-miR-3151-3p, hsa-miR-1224-3p, hsa-miR-5590-5p, hsa-miR-323a-5p, hsa-miR-4693-5p, hsa-miR-4437, hsa-miR-4269, hsa-miR-4448, hsa-miR-6081, hsa-miR-873-5p, hsa-miR-6864-5p,
hsa-miR-6830-3p, hsa-miR-593-5p, hsa-miR-210-3p, hsa-miR-6737-5p, hsa-miR-519a-5p, hsa-miR-6790-3p, hsa-miR-1245b-3p, hsa-miR-374a-5p, hsa-miR-6732-3p, hsa-miR-2277-5p, hsa-miR-711, hsa-miR-600, hsa-miR-6807-5p, hsa-miR-618, hsa-miR-5681a, hsa-miR-647, hsa-miR-6510-3p, hsa-miR-4524a-5p, hsa-miR-3937, hsa-miR-3925-5p, hsa-miR-5006-3p, hsa-miR-4743-5p, hsa-miR-488-5p, hsa-miR-4656, hsa-miR-6784-3p,
hsa-miR-942-3p, hsa-miR-3652, hsa-miR-3935, hsa-miR-1237-5p, hsa-miR-4799-5p, hsa-miR-1250-3p, hsa-miR-95-3p, hsa-miR-4636, hsa-miR-517a-3p, hsa-miR-4320, hsa-miR-141-5p, hsa-miR-6834-3p, hsa-miR-4482-5p, hsa-miR-4520-2-3p, hsa-miR-519e-3p, hsa-miR-4712-3p, hsa-miR-139-5p, hsa-miR-4664-5p, hsa-miR-1537-5p, hsa-miR-4703-3p, hsa-miR-9-5p, hsa-miR-371b-5p, hsa-miR-558, hsa-miR-6878-5p, hsa-miR-4724-5p,
hsa-miR-6511a-3p, hsa-miR-548c-5p, hsa-miR-3152-3p, hsa-miR-4326, hsa-miR-5571-5p, hsa-miR-27b-5p, hsa-miR-4681, hsa-miR-3194-5p, hsa-miR-627-5p, hsa-miR-196b-3p, hsa-miR-6728-3p, hsa-miR-1236-5p, hsa-miR-517b-3p, hsa-miR-6778-5p, hsa-miR-4716-3p, hsa-miR-4740-3p, hsa-miR-4704-5p, hsa-miR-3166, hsa-miR-3173-5p, hsa-miR-608, hsa-miR-4531, hsa-miR-4497, hsa-miR-7109-3p, hsa-miR-155-3p, hsa-miR-649,
hsa-miR-4476, hsa-miR-5003-5p, hsa-miR-16-5p, hsa-miR-4287, hsa-miR-6824-5p, hsa-miR-660-5p, hsa-miR-6853-5p, hsa-miR-146b-3p, hsa-miR-6726-5p, hsa-miR-6077, hsa-miR-4768-5p, hsa-miR-2276-5p, hsa-miR-582-5p, hsa-miR-4277, hsa-miR-6716-5p, hsa-miR-6776-3p, hsa-miR-130b-3p, hsa-miR-449a, hsa-miR-3679-5p, hsa-miR-548bb-3p, hsa-miR-5009-5p, hsa-miR-875-3p, hsa-miR-3677-5p, hsa-miR-548v, hsa-miR-4262,
hsa-miR-6857-3p, hsa-miR-629-3p, hsa-miR-500b-3p, hsa-miR-548as-3p, hsa-miR-6825-5p, hsa-miR-3162-5p, hsa-miR-3688-3p, hsa-miR-522-3p, hsa-miR-4486, hsa-miR-185-3p, hsa-miR-4298, hsa-miR-92b-5p, hsa-miR-6515-3p, hsa-miR-6841-3p, hsa-miR-3927-3p, hsa-miR-431-3p, hsa-miR-3924, hsa-miR-548as-5p, hsa-miR-520h, hsa-miR-4302, hsa-miR-513c-3p, hsa-miR-455-5p, hsa-miR-6133, hsa-miR-24-2-5p, hsa-miR-106b-5p,
hsa-miR-4315, hsa-miR-4666a-5p, hsa-miR-4515, hsa-miR-6859-3p, hsa-miR-6822-5p, hsa-miR-1262, hsa-miR-412-3p, hsa-miR-4680-5p, hsa-miR-4802-5p, hsa-miR-4295, hsa-miR-146a-3p, hsa-miR-616-3p, hsa-miR-3119, hsa-miR-490-3p, hsa-miR-216a-5p, hsa-miR-182-3p, hsa-miR-3622a-3p, hsa-miR-3065-5p, hsa-miR-6741-5p, hsa-miR-1269b, hsa-miR-6793-5p, hsa-miR-34c-5p, hsa-miR-5011-5p, hsa-miR-4723-3p, hsa-miR-4447,
hsa-miR-598-3p, hsa-miR-4646-5p, hsa-miR-6819-5p, hsa-miR-552-5p, hsa-miR-663a, hsa-miR-511-3p, hsa-miR-1287-5p, hsa-miR-339-3p, hsa-miR-4756-3p, hsa-miR-1296-5p, hsa-miR-6879-5p, hsa-miR-454-5p, hsa-miR-4323, hsa-miR-93-3p, hsa-miR-6858-3p, hsa-miR-875-5p, hsa-miR-6741-3p, hsa-miR-6735-3p, hsa-miR-4757-5p, hsa-miR-5196-3p, hsa-miR-6508-3p, hsa-miR-548at-3p, hsa-miR-302d-5p, hsa-miR-3689c, hsa-miR-142-3p,
hsa-miR-1304-5p, hsa-miR-6801-3p, hsa-miR-7843-5p, hsa-miR-6840-5p, hsa-miR-383-3p, hsa-miR-3150b-5p, hsa-miR-585-5p, hsa-miR-891a-3p, hsa-miR-8064, hsa-miR-5580-3p, hsa-miR-135b-5p, hsa-miR-4281, hsa-miR-3139, hsa-miR-6833-5p, hsa-miR-5688, hsa-miR-330-5p, hsa-miR-513b-3p, hsa-miR-26b-3p, hsa-miR-215-5p, hsa-miR-6499-3p, hsa-miR-6867-5p, hsa-miR-320b, hsa-miR-572, hsa-miR-16-1-3p, hsa-miR-4438,
hsa-miR-4420, hsa-miR-6736-3p, hsa-miR-4454, hsa-miR-4458, hsa-miR-6842-5p, hsa-miR-876-3p, hsa-miR-1268a, hsa-miR-3681-3p, hsa-miR-3614-3p, hsa-miR-510-3p, hsa-miR-548e-3p, hsa-miR-548ad-3p, hsa-miR-4650-5p, hsa-miR-6780a-5p, hsa-miR-1293, hsa-miR-3130-5p, hsa-miR-8077, hsa-miR-4695-5p, hsa-miR-202-5p, hsa-miR-7159-5p, hsa-miR-8052, hsa-miR-4490, hsa-miR-4686, hsa-miR-4662a-5p, hsa-miR-4319,
hsa-miR-147a, hsa-miR-374a-3p, hsa-miR-193a-3p, hsa-miR-6757-3p, hsa-miR-4474-5p, hsa-miR-338-5p, hsa-miR-30c-2-3p, hsa-miR-4260, hsa-miR-363-5p, hsa-miR-4788, hsa-miR-7156-5p, hsa-miR-122b-3p, hsa-miR-7111-3p, hsa-miR-6743-5p, hsa-miR-129-5p, hsa-miR-3120-5p, hsa-miR-4707-3p, hsa-miR-4434, hsa-miR-3192-5p, hsa-miR-4771, hsa-miR-613, hsa-miR-1295a, hsa-miR-6129, hsa-miR-664a-5p, hsa-miR-4671-3p,
hsa-miR-6738-5p, hsa-miR-300, hsa-miR-3127-3p, hsa-miR-596, hsa-miR-4687-5p, hsa-miR-3616-3p, hsa-miR-4665-3p, hsa-miR-4673, hsa-miR-4748, hsa-miR-222-5p, hsa-miR-4670-3p, hsa-miR-3675-5p, hsa-miR-1273h-3p, hsa-miR-31-3p, hsa-miR-6510-5p, hsa-miR-520a-3p, hsa-miR-548az-5p, hsa-miR-648, hsa-miR-6766-3p, hsa-miR-487b-3p, hsa-miR-374b-3p, hsa-miR-200a-3p, hsa-miR-6845-5p, hsa-miR-557, hsa-miR-5090,
hsa-miR-22-3p, hsa-miR-4257, hsa-miR-4793-3p, hsa-miR-508-5p, hsa-miR-3684, hsa-miR-6775-3p, hsa-miR-382-3p, hsa-miR-8055, hsa-miR-4330, hsa-miR-6787-5p, hsa-miR-1304-3p, hsa-miR-6832-3p, hsa-miR-6789-5p, hsa-miR-6731-5p, hsa-miR-30d-3p, hsa-miR-495-5p, hsa-miR-4264, hsa-miR-151b, hsa-miR-4505, hsa-miR-3691-3p, hsa-miR-6727-3p, hsa-miR-1272, hsa-miR-6125, hsa-miR-610, hsa-miR-4683,
hsa-miR-6889-5p, hsa-miR-1253, hsa-miR-611, hsa-miR-548am-5p, hsa-miR-4632-3p, hsa-miR-589-5p, hsa-miR-4789-3p, hsa-miR-521, hsa-miR-1266-5p, hsa-miR-548ap-3p, hsa-miR-4306, hsa-miR-6733-3p, hsa-miR-1909-3p, hsa-miR-3648, hsa-miR-548av-3p, hsa-miR-1255b-2-3p, hsa-miR-4506, hsa-miR-181d-5p, hsa-miR-6083, hsa-miR-1257, hsa-miR-378b, hsa-miR-1270, hsa-miR-487a-3p, hsa-miR-6506-5p, hsa-miR-323a-3p,
hsa-miR-518d-5p, hsa-miR-3913-5p, hsa-miR-6079, hsa-miR-370-3p, hsa-miR-3667-5p, hsa-miR-185-5p, hsa-miR-4658, hsa-miR-3158-5p, hsa-miR-601, hsa-miR-3679-3p, hsa-miR-105-5p, hsa-miR-454-3p, hsa-miR-548ao-3p, hsa-miR-329-3p, hsa-miR-4676-5p, hsa-miR-1295b-3p, hsa-miR-6134, hsa-miR-6787-3p, hsa-miR-510-5p, hsa-miR-4293, hsa-miR-4714-3p, hsa-miR-193a-5p, hsa-miR-1295b-5p, hsa-miR-3121-3p, hsa-miR-4253,
hsa-miR-6870-3p, hsa-miR-3691-5p, hsa-miR-501-3p, hsa-miR-5692b, hsa-miR-501-5p, hsa-miR-3160-5p, hsa-miR-6846-3p, hsa-miR-1289, hsa-miR-654-3p, hsa-miR-892c-3p, hsa-miR-6715a-3p, hsa-miR-497-3p, hsa-miR-3685, hsa-miR-379-5p, hsa-miR-1290, hsa-miR-3167, hsa-miR-6073, hsa-miR-1273c, hsa-miR-550b-2-5p, hsa-miR-6802-5p, hsa-miR-4738-3p, hsa-miR-657, hsa-miR-372-5p, hsa-miR-4790-5p, hsa-miR-6747-3p,
hsa-miR-5590-3p, hsa-miR-6778-3p, hsa-miR-4749-5p, hsa-miR-340-5p, hsa-miR-378h, hsa-miR-519c-3p, hsa-miR-4329, hsa-miR-491-3p, hsa-miR-6736-5p, hsa-miR-6506-3p, hsa-miR-6739-5p, hsa-miR-6733-5p, hsa-miR-362-3p, hsa-miR-2114-5p, hsa-miR-6746-5p, hsa-miR-6807-3p, hsa-miR-196a-5p, hsa-miR-4717-5p, hsa-miR-6515-5p, hsa-miR-4251, hsa-miR-5011-3p, hsa-miR-548z, hsa-miR-493-3p, hsa-miR-361-5p, hsa-miR-183-5p,
hsa-miR-8075, hsa-miR-497-5p, hsa-miR-892b, hsa-miR-1250-5p, hsa-miR-518e-3p, hsa-miR-129-1-3p, hsa-miR-4720-3p, hsa-miR-30e-5p, hsa-miR-6715b-3p, hsa-miR-4639-5p, hsa-miR-4421, hsa-miR-302c-5p, hsa-miR-5691, hsa-miR-4477a, hsa-miR-6868-5p, hsa-miR-361-3p, hsa-miR-3147, hsa-miR-548d-3p, hsa-miR-3620-3p, hsa-miR-208a-5p, hsa-miR-21-3p, hsa-miR-500a-5p, hsa-miR-4724-3p, hsa-miR-6782-3p, hsa-miR-5699-3p,
hsa-miR-4778-5p, hsa-miR-34c-3p, hsa-miR-548o-5p, hsa-miR-151a-3p, hsa-miR-548b-5p, hsa-miR-6822-3p, hsa-miR-376b-3p, hsa-miR-4317, hsa-miR-1233-5p, hsa-miR-3116, hsa-miR-1294, hsa-miR-3177-5p, hsa-miR-4659a-5p, hsa-miR-518a-3p, hsa-miR-4640-5p, hsa-miR-556-5p, hsa-miR-5697, hsa-miR-512-3p, hsa-miR-466, hsa-miR-4715-5p, hsa-miR-615-5p, hsa-miR-3622b-3p, hsa-miR-1468-3p, hsa-miR-3617-3p, hsa-miR-4694-3p,
hsa-miR-4455, hsa-miR-7160-3p, hsa-miR-5704, hsa-miR-192-3p, hsa-miR-548a-5p, hsa-miR-548av-5p, hsa-miR-3690, hsa-miR-1296-3p, hsa-miR-4639-3p, hsa-miR-380-3p, hsa-miR-4760-5p, hsa-miR-4715-3p, hsa-miR-6770-3p, hsa-miR-450a-1-3p, hsa-miR-548h-3p, hsa-miR-3200-3p, hsa-miR-1307-3p, hsa-miR-6792-3p, hsa-miR-4744, hsa-let-7c-5p, hsa-miR-4701-5p, hsa-miR-8070, hsa-miR-3143, hsa-miR-195-5p, hsa-miR-6782-5p,
hsa-miR-6819-3p, hsa-miR-489-3p, hsa-miR-3138, hsa-miR-7849-3p, hsa-miR-6890-5p, hsa-miR-144-5p, hsa-miR-6849-3p, hsa-miR-6758-5p, hsa-miR-6715b-5p, hsa-miR-325, hsa-miR-676-5p, hsa-miR-30e-3p, hsa-miR-5685, hsa-miR-6770-5p, hsa-miR-887-3p, hsa-miR-146b-5p, hsa-miR-15b-5p, hsa-miR-3682-5p, hsa-miR-4760-3p, hsa-miR-7151-3p, hsa-miR-3182, hsa-miR-505-5p, hsa-miR-590-3p, hsa-miR-7153-5p, hsa-miR-549a-3p,
hsa-miR-3908, hsa-miR-4661-3p, hsa-miR-584-5p, hsa-miR-1207-5p, hsa-miR-4475, hsa-miR-324-5p, hsa-miR-4289, hsa-miR-6888-3p, hsa-miR-4280, hsa-miR-6818-3p, hsa-miR-2681-5p, hsa-miR-508-3p, hsa-miR-8061, hsa-miR-1249-5p, hsa-miR-4470, hsa-miR-4276, hsa-miR-24-1-5p, hsa-miR-4731-5p, hsa-miR-99b-3p, hsa-miR-765, hsa-miR-548l, hsa-let-7f-1-3p, hsa-miR-548ar-3p, hsa-miR-3622b-5p, hsa-miR-17-5p,
hsa-miR-6867-3p, hsa-miR-23a-3p, hsa-miR-6882-3p, hsa-miR-455-3p, hsa-miR-7151-5p, hsa-miR-4700-5p, hsa-miR-4755-5p, hsa-miR-4745-5p, hsa-miR-449c-3p, hsa-miR-4676-3p, hsa-miR-128-3p, hsa-miR-181d-3p, hsa-miR-6737-3p, hsa-miR-4747-3p, hsa-miR-125a-3p, hsa-miR-6823-3p, hsa-miR-141-3p, hsa-miR-3181, hsa-miR-567, hsa-miR-7852-3p, hsa-miR-4781-3p, hsa-miR-1305, hsa-miR-4471, hsa-miR-5010-3p, hsa-miR-1185-2-3p,
hsa-miR-3928-3p, hsa-miR-378i, hsa-miR-6877-3p, hsa-miR-4530, hsa-miR-4722-5p, hsa-miR-297, hsa-miR-1238-5p, hsa-miR-6749-3p, hsa-miR-1252-5p, hsa-miR-6798-5p, hsa-miR-200b-5p, hsa-miR-6757-5p, hsa-miR-670-5p, hsa-miR-576-5p, hsa-miR-3976, hsa-miR-4767, hsa-miR-3973, hsa-miR-6866-5p, hsa-miR-4521, hsa-miR-4660, hsa-miR-6848-3p, hsa-miR-6727-5p, hsa-miR-874-3p, hsa-miR-548j-5p, hsa-miR-7153-3p,
hsa-miR-6895-3p, hsa-miR-8086, hsa-miR-4704-3p, hsa-miR-6820-3p, hsa-miR-29a-3p, hsa-miR-6871-5p, hsa-miR-502-3p, hsa-miR-6892-3p, hsa-miR-6505-3p, hsa-miR-1537-3p, hsa-miR-197-3p, hsa-miR-670-3p, hsa-miR-4481, hsa-miR-4763-3p, hsa-miR-3144-5p, hsa-miR-519a-3p, hsa-miR-5192, hsa-miR-451b, hsa-miR-7-5p, hsa-miR-431-5p, hsa-miR-3667-3p, hsa-miR-4725-5p, hsa-miR-125b-1-3p, hsa-miR-4699-3p, hsa-miR-708-5p,
hsa-miR-4266, hsa-miR-6516-3p, hsa-miR-3152-5p, hsa-miR-3187-5p, hsa-miR-4737, hsa-miR-216b-3p, hsa-miR-145-5p, hsa-miR-548ai, hsa-miR-3123, hsa-miR-3916, hsa-miR-4431, hsa-miR-3201, hsa-miR-3613-5p, hsa-miR-6854-5p, hsa-miR-6821-5p, hsa-miR-96-5p, hsa-miR-4503, hsa-let-7f-2-3p, hsa-miR-541-3p, hsa-miR-3157-5p, hsa-miR-6821-3p, hsa-miR-6773-3p, hsa-miR-376a-2-5p, hsa-miR-4501, hsa-miR-3605-5p,
hsa-miR-3177-3p, hsa-miR-4786-3p, hsa-miR-3929, hsa-miR-8088, hsa-miR-4642, hsa-miR-6874-3p, hsa-miR-369-5p, hsa-miR-6748-3p, hsa-miR-6730-5p, hsa-miR-7845-5p, hsa-miR-7161-5p, hsa-miR-548aw, hsa-miR-6836-5p, hsa-miR-4685-5p, hsa-miR-320a-3p, hsa-miR-181b-3p, hsa-miR-877-5p, hsa-miR-3132, hsa-miR-15a-3p, hsa-miR-4680-3p, hsa-miR-520a-5p, hsa-miR-6759-5p, hsa-miR-4305, hsa-miR-548d-5p, hsa-miR-5571-3p,
hsa-miR-3939, hsa-miR-6850-5p, hsa-miR-4273, hsa-miR-499b-3p, hsa-miR-3136-5p, hsa-miR-519b-5p, hsa-miR-103a-3p, hsa-miR-6779-3p, hsa-miR-1587, hsa-miR-542-5p, hsa-miR-452-5p, hsa-miR-218-2-3p, hsa-miR-8485, hsa-miR-2276-3p, hsa-miR-302f, hsa-miR-6718-5p, hsa-miR-6803-5p, hsa-miR-2116-3p, hsa-miR-770-5p, hsa-miR-33a-5p, hsa-miR-4272, hsa-miR-6730-3p, hsa-miR-5586-3p, hsa-miR-7106-3p, hsa-miR-6839-5p,
hsa-miR-100-5p, hsa-miR-3150a-3p, hsa-miR-658, hsa-miR-146a-5p, hsa-miR-6742-3p, hsa-miR-3686, hsa-miR-582-3p, hsa-miR-3163, hsa-miR-568, hsa-miR-4657, hsa-miR-2116-5p, hsa-miR-6837-5p, hsa-miR-1306-5p, hsa-miR-1207-3p, hsa-miR-625-5p, hsa-miR-1206, hsa-miR-6082, hsa-miR-206, hsa-miR-4778-3p, hsa-miR-4688, hsa-miR-7155-3p, hsa-miR-192-5p, hsa-miR-6781-5p, hsa-miR-513a-3p, hsa-miR-6088,
hsa-miR-6762-5p, hsa-miR-3910, hsa-miR-515-5p, hsa-miR-4727-3p, hsa-miR-6762-3p, hsa-let-7d-5p, hsa-miR-99b-5p, hsa-miR-6801-5p, hsa-miR-4645-3p, hsa-miR-1228-5p, hsa-miR-6728-5p, hsa-miR-143-5p, hsa-miR-561-5p, hsa-miR-6812-5p, hsa-miR-6847-5p, hsa-miR-196b-5p, hsa-miR-3190-5p, hsa-miR-7976, hsa-miR-539-5p, hsa-miR-1251-5p, hsa-miR-6820-5p, hsa-miR-628-5p, hsa-miR-134-5p, hsa-miR-548ax, hsa-miR-4733-5p,
hsa-miR-1538, hsa-miR-4279, hsa-miR-6771-3p, hsa-miR-3609, hsa-miR-4662b, hsa-miR-320c, hsa-miR-3120-3p, hsa-miR-4291, hsa-miR-24-3p, hsa-miR-3187-3p, hsa-miR-6813-3p, hsa-miR-6772-3p, hsa-miR-432-5p, hsa-miR-7157-5p, hsa-miR-4637, hsa-miR-6071, hsa-miR-3913-3p, hsa-miR-4479, hsa-miR-6878-3p, hsa-miR-675-5p, hsa-miR-643, hsa-miR-4270, hsa-miR-519d-5p, hsa-miR-548ay-5p, hsa-miR-6805-5p,
hsa-miR-548h-5p, hsa-miR-4258, hsa-miR-5585-3p, hsa-miR-526b-5p, hsa-miR-4522, hsa-miR-106a-5p, hsa-miR-4527, hsa-miR-6501-3p, hsa-miR-365a-5p, hsa-miR-125a-5p, hsa-miR-3189-5p, hsa-miR-4633-3p, hsa-miR-762, hsa-miR-2392, hsa-miR-936, hsa-miR-4507, hsa-miR-329-5p, hsa-miR-6815-3p, hsa-miR-4761-5p, hsa-miR-665, hsa-miR-2110, hsa-miR-5047, hsa-miR-767-3p, hsa-miR-548aa, hsa-miR-6126,
hsa-miR-6748-5p, hsa-miR-196a-3p, hsa-miR-6888-5p, hsa-miR-624-5p, hsa-miR-2054, hsa-miR-638, hsa-miR-128-2-5p, hsa-miR-1343-5p, hsa-miR-6765-5p, hsa-miR-27a-3p, hsa-miR-526b-3p, hsa-miR-3689f, hsa-miR-509-5p, hsa-miR-4511, hsa-miR-1197, hsa-miR-142-5p, hsa-miR-1287-3p, hsa-miR-6885-5p, hsa-miR-1288-3p, hsa-miR-34a-5p, hsa-miR-595, hsa-miR-150-5p, hsa-miR-758-5p, hsa-miR-6826-3p, hsa-miR-6800-3p,
hsa-miR-7110-3p, hsa-miR-6841-5p, hsa-miR-4487, hsa-miR-4494, hsa-miR-1285-5p, hsa-miR-4314, hsa-miR-449b-3p, hsa-miR-5696, hsa-miR-6894-3p, hsa-miR-7-2-3p, hsa-miR-637, hsa-miR-218-5p, hsa-let-7b-5p, hsa-miR-4770, hsa-miR-3619-5p, hsa-miR-6516-5p, hsa-miR-3192-3p, hsa-miR-3674, hsa-miR-6738-3p, hsa-miR-4433a-3p, hsa-miR-23b-3p, hsa-miR-1469, hsa-miR-6883-3p, hsa-miR-4684-3p, hsa-miR-548c-3p,
hsa-miR-5001-5p, hsa-miR-1256, hsa-miR-3926, hsa-miR-3189-3p, hsa-miR-3126-3p, hsa-miR-301a-3p, hsa-miR-6804-5p, hsa-miR-661, hsa-miR-548y, hsa-miR-3130-3p, hsa-miR-660-3p, hsa-miR-3193, hsa-miR-27a-5p, hsa-miR-6880-5p, hsa-miR-4736, hsa-miR-519b-3p, hsa-miR-1910-3p, hsa-miR-548w, hsa-miR-374c-3p, hsa-miR-3158-3p, hsa-miR-3168, hsa-miR-551b-5p, hsa-miR-4312, hsa-miR-6794-5p, hsa-miR-6870-5p,
hsa-miR-4502, hsa-miR-181a-3p, hsa-miR-337-3p, hsa-miR-6745, hsa-miR-3664-3p, hsa-miR-4772-5p, hsa-miR-6839-3p, hsa-miR-5193, hsa-miR-5588-5p, hsa-miR-6799-5p, hsa-miR-4443, hsa-miR-8067, hsa-miR-3134, hsa-miR-4769-3p, hsa-miR-6838-5p, hsa-miR-3936, hsa-miR-8060, hsa-miR-1913, hsa-miR-1914-3p, hsa-miR-6872-3p, hsa-miR-3680-5p, hsa-miR-4449, hsa-miR-6508-5p, hsa-miR-5591-5p, hsa-miR-1251-3p,
hsa-miR-597-3p, hsa-miR-339-5p, hsa-miR-4759, hsa-miR-4428, hsa-miR-4804-3p, hsa-miR-6891-3p, hsa-miR-3907, hsa-miR-449c-5p, hsa-miR-3928-5p, hsa-miR-5007-3p, hsa-miR-580-5p, hsa-miR-4692, hsa-miR-550a-3-5p, hsa-miR-4456, hsa-miR-122-3p, hsa-miR-513c-5p, hsa-miR-548s, hsa-miR-3922-5p, hsa-miR-548i, hsa-miR-5591-3p, hsa-miR-199a-3p, hsa-miR-3160-3p, hsa-miR-4795-5p, hsa-miR-9500, hsa-miR-4440,
hsa-miR-3658, hsa-miR-1301-5p, hsa-miR-5008-5p, hsa-let-7f-5p, hsa-miR-1324, hsa-miR-7850-5p, hsa-miR-362-5p, hsa-miR-4675, hsa-miR-10b-5p, hsa-miR-3190-3p, hsa-miR-6739-3p, hsa-miR-7152-3p, hsa-miR-1286, hsa-miR-6811-3p, hsa-miR-6812-3p, hsa-miR-4713-5p, hsa-miR-636, hsa-miR-548ab, hsa-miR-4433a-5p, hsa-miR-6853-3p, hsa-miR-518a-5p, hsa-miR-101-5p, hsa-miR-99a-3p, hsa-miR-3680-3p, hsa-miR-2681-3p,
hsa-miR-630, hsa-miR-3617-5p, hsa-miR-8071, hsa-miR-205-5p, hsa-miR-96-3p, hsa-miR-513a-5p, hsa-miR-6796-3p, hsa-miR-6768-3p, hsa-miR-4797-3p, hsa-miR-1199-5p, hsa-miR-4696, hsa-miR-597-5p, hsa-miR-19a-5p, hsa-miR-576-3p, hsa-miR-15b-3p, hsa-miR-215-3p, hsa-miR-1204, hsa-miR-4254, hsa-miR-3689d, hsa-miR-3175, hsa-miR-4776-5p, hsa-miR-9-3p, hsa-miR-4318, hsa-miR-548p, hsa-miR-143-3p,
hsa-miR-505-3p, hsa-miR-7112-5p, hsa-miR-4649-3p, hsa-miR-6089, hsa-miR-5589-5p, hsa-miR-4282, hsa-miR-4672, hsa-miR-6746-3p, hsa-miR-518f-3p, hsa-miR-548aj-5p, hsa-miR-5087, hsa-miR-607, hsa-let-7a-3p, hsa-miR-202-3p, hsa-miR-1178-3p, hsa-miR-874-5p, hsa-miR-4798-3p, hsa-miR-887-5p, hsa-miR-6817-5p, hsa-miR-133b, hsa-miR-4659b-3p, hsa-miR-4666a-3p, hsa-miR-7155-5p, hsa-miR-4729, hsa-miR-1269a,
hsa-miR-224-3p, hsa-miR-6774-5p, hsa-miR-515-3p, hsa-miR-520e-3p, hsa-miR-6880-3p, hsa-miR-7843-3p, hsa-miR-5586-5p, hsa-miR-1825, hsa-miR-548n, hsa-miR-5579-5p, hsa-miR-216a-3p, hsa-miR-769-5p, hsa-miR-588, hsa-miR-17-3p, hsa-miR-7152-5p, hsa-miR-1260a, hsa-miR-155-5p, hsa-miR-4313, hsa-miR-4652-3p, hsa-miR-520f-5p, hsa-miR-18b-5p, hsa-miR-3180-5p, hsa-miR-4746-3p, hsa-miR-126-5p, hsa-miR-504-5p,
hsa-miR-3064-5p, hsa-miR-101-3p, hsa-miR-2117, hsa-miR-6740-5p, hsa-miR-5695, hsa-miR-4325, hsa-miR-548m, hsa-miR-6742-5p, hsa-miR-203a-3p, hsa-miR-6784-5p, hsa-miR-718, hsa-let-7e-5p, hsa-miR-4430, hsa-miR-3064-3p, hsa-miR-1238-3p, hsa-miR-186-5p, hsa-miR-181a-5p, hsa-miR-212-3p, hsa-miR-26a-5p, hsa-miR-6881-3p, hsa-miR-5089-3p, hsa-miR-3940-3p, hsa-miR-556-3p, hsa-miR-205-3p, hsa-miR-6732-5p

microRNA set: DNA-binding transcription factor activity, RNA polymerase II-specific (GO:0000981)
